Organism: Homo sapiens
Source: Orphanet rare diseases and associated genes

Associated genes (1):
- ADNP (activity dependent neuroprotector homeobox): disease-causing germline mutation(s), PMID:24531329

Disease: Helsmoortel-Van der Aa syndrome
A rare neurodevelopmental disorder characterized by intellectual disability (ID), autistic features, gastrointestinal problems, hypotonia, delayed speech, behavioral and sleep problems, pain insensitivity, seizures, structural brain anomalies, dysmorphic features, and visual problems.
Identifier: ORPHA:404448
Parent terms: is a Multiple congenital anomalies/dysmorphic syndrome-intellectual disability; is a Genetic multiple congenital anomalies/dysmorphic syndrome-intellectual disability
